Compound: EUPARIN
Species: Homo sapiens
Database: Probes & Drugs

Targets (4):
- CYP3A4 (cytochrome P450 family 3 subfamily A member 4): biochemical pActivity 4.5
- LMNA (lamin A/C): biochemical pActivity 4.85
- MAPT (microtubule associated protein tau): biochemical pActivity 4.75
- RORC (RAR related orphan receptor C): biochemical pActivity 6.35
